Intrinsic Factor Deficiency
Homo sapiens, Harmonizome dataset DisGeNET Gene-Disease Associations

Link: https://www.disgenet.org/browser/0/1/0/C1394891
Set type: disease
Association: gene-disease associations curated from genetic association studies
Measurement: genetic association by data aggregation from genome-wide association and other genetic association studies

Genes (18):
ALB, AMN, CBLIF, CCL2, CCL3, CLEC7A, CRP, CUBN, CYP2C19, IL15, IL17A, IL4, MIF, MT3, MTR, MYD88, TLR2, TLR4
